# establishment of planar polarity of embryonic epithelium

Organism: Drosophila melanogaster
Source: Gene Ontology annotations
Aspect: biological process
Evidence codes: IMP mutant phenotype

Coordinated organization of groups of cells in the plane of an embryonic epithelium, such that they all orient to similar coordinates.

Genes annotated directly (3):
- btsz (bitesize): involved in, IMP PMID:16862128
- Rho1 (Rho1): involved in, IMP PMID:24535826
- Shrm (Shroom): involved in, IMP PMID:24535826

Identifier: GO:0042249
Parent terms: is a establishment of planar polarity
